GO term: cellular response to morphine
Species: Homo sapiens
Database: Gene Ontology annotations
Description: Any process that results in a change in state or activity of a cell (in terms of movement, secretion, enzyme production, gene expression, etc.) as a result of a morphine stimulus. Morphine is an opioid alkaloid, isolated from opium, with a complex ring structure.
Identifier: GO:0071315
Parent terms: is a response to morphine; is a cellular response to isoquinoline alkaloid
Aspect: biological process
Evidence codes: IEA electronic annotation; ISS sequence or structural similarity

Genes annotated directly (3):
- ADCY8 (adenylate cyclase 8): involved in, ISS
- OPRM1 (opioid receptor mu 1): involved in, IEA
- PPP1R9B (protein phosphatase 1 regulatory subunit 9B): involved in, ISS; IEA
